Structure: ABplpppp
Species: Caenorhabditis elegans
Database: WormBase anatomy annotations
Description: embryonic cell
Identifier: WBbt:0006647
Parent terms: is a embryonic cell

Genes expressed here (5):
- egl-18 (Putative transcription factor egl-18): WBPaper00004833
- elt-6 (Transcription factor elt-6): WBPaper00004833
- hcp-3 (Histone H3-like centromeric protein hcp-3): uncertain, WBPaper00005281
- hlh-2 (Helix-loop-helix protein hlh-2): WBPaper00002826
- ten-1 (EGF-like domain-containing protein;Teneurin-1;Tox-GHH domain-containing protein): WBPaper00025239

Genes expressed here: WBPaper00040986 (34):
ZK185.1 F16B12.6 eor-1 lir-2 egl-27 eef-1A.1 isw-1 fkh-4 mml-1 aptf-4 hlh-3 ceh-36 pes-1 sea-1 lin-13 lsy-27 tbx-11 ceh-21 mep-1 skr-8 sdc-2 C25D7.10 sdz-28 mir-57 nfyb-1
die-1 B0310.2 swsn-7 hsp-3 attf-2 tlp-1 T22C8.3 glp-1 pal-1
